oxidoreductase activity, acting on a sulfur group of donors, disulfide as acceptor
Nakaseomyces glabratus CBS 138, Gene Ontology annotations

Catalysis of an oxidation-reduction (redox) reaction in which a sulfur-containing group acts as a hydrogen or electron donor and reduces disulfide.

Identifier: GO:0016671
Synonyms: oxidoreductase activity, acting on sulphur group of donors, disulphide as acceptor
Parent terms: is a oxidoreductase activity, acting on a sulfur group of donors
Aspect: molecular function
Evidence codes: IEA electronic annotation

Genes annotated directly (1):
- CAGL0B00836g: enables, IEA
